Organism: Homo sapiens
Source: Enrichr library GWAS Catalog 2025
Set type: genes mapped to variants associated with a trait
Resource: https://www.ebi.ac.uk/gwas

Genes (37):
- ABO (ABO, alpha 1-3-N-acetylgalactosaminyltransferase and alpha 1-3-galactosyltransferase)
- ANO1 (anoctamin 1)
- AUTS2 (activator of transcription and developmental regulator AUTS2)
- BMP2 (bone morphogenetic protein 2)
- BSN (bassoon presynaptic cytomatrix protein)
- CDHR3 (cadherin related family member 3)
- COL8A1 (collagen type VIII alpha 1 chain)
- DACH2 (dachshund family transcription factor 2)
- DCBLD2 (discoidin, CUB and LCCL domain containing 2)
- EFEMP1 (EGF-like fibulin extracellular matrix protein 1)
- FAR1 (fatty acyl-CoA reductase 1)
- FGF3 (fibroblast growth factor 3)
- FGFR2 (fibroblast growth factor receptor 2)
- FUT2 (fucosyltransferase 2 (H blood group))
- HAO1 (hydroxyacid oxidase 1)
- HLA-A (major histocompatibility complex, class I, A)
- HLA-C (major histocompatibility complex, class I, C)
- HLA-DQA1 (major histocompatibility complex, class II, DQ alpha 1)
- HLA-DQB1 (major histocompatibility complex, class II, DQ beta 1)
- HLA-DRB1 (major histocompatibility complex, class II, DR beta 1)
- HLA-DRB5 (major histocompatibility complex, class II, DR beta 5)
- HLA-G (major histocompatibility complex, class I, G)
- ISL1 (ISL LIM homeobox 1)
- KCNS2 (potassium voltage-gated channel modifier subfamily S member 2)
- MKX (mohawk homeobox)
- NIPAL2 (NIPA like domain containing 2)
- NT5C1B (5'-nucleotidase, cytosolic IB)
- NT5C1B-RDH14 (NT5C1B-RDH14 readthrough)
- OSR1 (odd-skipped related transcription factor 1)
- PARP8 (poly(ADP-ribose) polymerase family member 8)
- PLG (plasminogen)
- PTH (parathyroid hormone)
- RAB18 (RAB18, member RAS oncogene family)
- RDH14 (retinol dehydrogenase 14)
- SLC25A39 (solute carrier family 25 member 39)
- TBX1 (T-box transcription factor 1)
- WDPCP (WD repeat containing planar cell polarity effector)

Gene list: CHILDHOOD EAR INFECTION
